Organism: Saccharomyces cerevisiae S288C
Source: Gene Ontology annotations
Aspect: molecular function
Evidence codes: IBA biological aspect of ancestor; IDA direct assay; IEA electronic annotation; IMP mutant phenotype

Genes annotated directly (3):
- YNL320W (uncharacterized protein): enables, IBA
- TES1: enables, IDA PMID:10092594
- TML25: enables, IDA PMID:12080046; IMP PMID:12080046; IEA; IBA

GO term: palmitoyl-(protein) hydrolase activity
Catalysis of the reaction: palmitoyl-protein + H2O = palmitate + protein.
Identifier: GO:0008474
Synonyms: palmitoyl-protein hydrolase activity; palmitoyl-protein thioesterase activity; palmitoyl-protein thiolesterase activity
Parent terms: is a thiolester hydrolase activity; is a palmitoyl hydrolase activity; is a catalytic activity, acting on a protein
